# PMC5573165 F1

Organism: Homo sapiens
Source: Enrichr library PFOCR Pathways 2023
Set type: genes read from a pathway figure of a published paper
Resource: https://pfocr.wikipathways.org/

Genes (9):
SMS AMD1P2 MYC DHPS SMS-PS AMD1 DOHH SRM SMO

Study: PMC5573165
